Organism: Homo sapiens
Source: MSigDB 2026.2.Hs, Human Phenotype Ontology

Members (11):
- BAG3 (BAG cochaperone 3)
- CLPB (ClpB family mitochondrial disaggregase)
- DKK1 (dickkopf Wnt signaling pathway inhibitor 1)
- DST (dystonin)
- IGHMBP2 (immunoglobulin mu DNA binding protein 2)
- JAG1 (jagged canonical Notch ligand 1)
- JPH1 (junctophilin 1)
- SBF2 (SET binding factor 2)
- SLC9A1 (solute carrier family 9 member A1)
- SPTAN1 (spectrin alpha, non-erythrocytic 1)
- XK (X-linked Kx blood group antigen, Kell and VPS13A binding protein)

Set: HP_AREFLEXIA_OF_UPPER_LIMBS
Areflexia of upper limbs. Inability to elicit tendon reflexes in the upper limbs. [https://orcid.org/0000-0002-0736-9199]
Exact source: HP:0012046
